# brain ischemia

Organism: Caenorhabditis elegans
Source: Alliance of Genome Resources disease annotations
Evidence codes: IEA electronic annotation

An ischemia that is characterized by insufficient blood flow to the brain to meet metabolic demand.

Associated genes (186):
- aco-1: marker via orthology, IEA based on Aco1 (Rno), Ireb2 (Rno)
- adah-1: marker via orthology, IEA based on Ada (Rno)
- adk-1: marker via orthology, IEA based on Adk (Rno)
- ador-1: marker via orthology, IEA based on Adora1 (Rno)
- akap-1: marker via orthology, IEA based on Akap1 (Rno)
- akt-1: marker via orthology, IEA based on Akt1 (Rno)
- akt-2: marker via orthology, IEA based on Akt1 (Rno)
- apl-1 (Amyloid-beta-like protein): marker via orthology, IEA based on App (Rno)
- aqp-1: marker via orthology, IEA based on Aqp3 (Rno)
- aqp-2: marker via orthology, IEA based on Aqp3 (Rno)
- aqp-3: marker via orthology, IEA based on Aqp3 (Rno)
- aqp-4: marker via orthology, IEA based on Aqp8 (Rno)
- aqp-5: marker via orthology, IEA based on Aqp8 (Rno)
- aqp-6: marker via orthology, IEA based on Aqp8 (Rno)
- aqp-7: marker via orthology, IEA based on Aqp3 (Rno)
- aqp-8: marker via orthology, IEA based on Aqp3 (Rno)
- bec-1: marker via orthology, IEA based on Becn1 (Rno)
- ben-1: implicated via orthology, IEA based on TUB2 (Sce)
- C02B8.6: marker via orthology, IEA based on Rnf146 (Rno)
- C17H12.3: marker via orthology, IEA based on Ptpn5 (Rno)
- C26B9.6: marker via orthology, IEA based on Rnf146 (Rno)
- C33H5.16: marker via orthology, IEA based on Ptpn5 (Rno)
- C48E7.6: marker via orthology, IEA based on Cspg4 (Rno)
- C50F2.5: marker via orthology, IEA based on Ptprz1 (Rno)
- C55A6.1: marker via orthology, IEA based on Rnf146 (Rno)
- C55B7.3: marker via orthology, IEA based on Ptpn5 (Rno)
- cat-2: marker via orthology, IEA based on Th (Rno)
- cav-1: marker via orthology, IEA based on Cav1 (Rno)
- cdk-5 (Cyclin-dependent-like kinase 5): implicated via orthology, IEA based on Cdk5 (Rno)
- cdka-1: implicated via orthology, IEA based on Cdk5r1 (Rno)
- ced-3: implicated via orthology, IEA based on Casp3 (Rno) | marker via orthology, IEA based on Casp3 (Rno), Casp6 (Rno), Casp8 (Rno)
- ced-9: implicated via orthology, IEA based on Bcl2 (Rno), Bcl2l1 (Rno)
- cpi-1: marker via orthology, IEA based on CST3 (Hsa)
- cpi-2: marker via orthology, IEA based on CST3 (Hsa)
- cpl-1: marker via orthology, IEA based on Ctsl (Rno)
- cpr-1: marker via orthology, IEA based on Ctsb (Rno)
- cpr-2: marker via orthology, IEA based on Ctsb (Rno)
- cpr-3 (Cathepsin B-like cysteine proteinase 3): marker via orthology, IEA based on Ctsb (Rno)
- cpr-4: marker via orthology, IEA based on Ctsb (Rno)
- cpr-5: marker via orthology, IEA based on Ctsb (Rno)
- cpr-6: marker via orthology, IEA based on Ctsb (Rno)
- cpr-8: marker via orthology, IEA based on Ctsb (Rno)
- cpr-9: marker via orthology, IEA based on Ctsb (Rno)
- cps-6: marker via orthology, IEA based on Endog (Rno)
- csp-3: marker via orthology, IEA based on Casp8 (Rno)
- ctl-1: implicated via orthology, IEA based on CAT (Hsa), Cat (Rno)
- ctl-2: implicated via orthology, IEA based on CAT (Hsa), Cat (Rno)
- ctl-3: implicated via orthology, IEA based on CAT (Hsa), Cat (Rno)
- cts-1: implicated via orthology, IEA based on Cs (Rno)
- daf-16: marker via orthology, IEA based on Foxo3 (Rno)
- daf-4: marker via orthology, IEA based on ACVR2B (Hsa)
- dbl-1: marker via orthology, IEA based on Bmp4 (Rno), Bmp6 (Rno)
- dct-1 (NIP3 homolog): marker via orthology, IEA based on Bnip3l (Rno)
- dgn-1 (Dystroglycan 1): marker via orthology, IEA based on Dag1 (Rno)
- dgn-2: marker via orthology, IEA based on Dag1 (Rno)
- dhp-1: marker via orthology, IEA based on Dpysl2 (Rno)
- dhp-2: marker via orthology, IEA based on Dpysl2 (Rno)
- dop-2 (Dopamine receptor 2): marker via orthology, IEA based on Drd2 (Rno)
- egrh-1: marker via orthology, IEA based on Egr1 (Rno)
- egrh-2: marker via orthology, IEA based on Egr1 (Rno)
- eif-2alpha: implicated via orthology, IEA based on Eif2s1 (Rno)
- ensh-1: implicated via orthology, IEA based on Angpt2 (Rno)
- ent-5: implicated via orthology, IEA based on Slc29a1 (Rno)
- ero-1: marker via orthology, IEA based on Ero1a (Rno)
- exo-3: marker via orthology, IEA based on Apex1 (Rno)
- F10G8.1: marker via orthology, IEA based on Ptpn5 (Rno)
- F32H5.1: marker via orthology, IEA based on Ctsb (Rno)
- F46A8.3: marker via orthology, IEA based on Lgals3 (Rno)
- F47B3.7: marker via orthology, IEA based on Ptpn5 (Rno)
- F49F1.11: marker via orthology, IEA based on Lgals3 (Rno)
- F56A4.4: implicated via orthology, IEA based on Gstp1 (Rno)
- F59F5.3 (Protein kinase domain-containing protein): implicated via orthology, IEA based on Csf1r (Rno) | marker via orthology, IEA based on Csf1r (Rno)
- ftn-1 (Ferritin): marker via orthology, IEA based on Fth1 (Rno)
- ftn-2: marker via orthology, IEA based on Fth1 (Rno)
- ftt-2: marker via orthology, IEA based on Ywhab (Rno)
- gdh-1: marker via orthology, IEA based on Glud1 (Rno)
- glp-1: implicated via orthology, IEA based on Notch3 (Rno)
- glr-1: implicated via orthology, IEA based on Gria1 (Mmu)
- glr-2: implicated via orthology, IEA based on Gria1 (Mmu)
- glr-3: implicated via orthology, IEA based on Gria1 (Mmu)
- gnrr-4: marker via orthology, IEA based on F2r (Rno)
- gsnl-1: marker via orthology, IEA based on GSN (Hsa)
- gst-1: implicated via orthology, IEA based on Gstp1 (Rno)
- gst-10: implicated via orthology, IEA based on Gstp1 (Rno)
- gst-23: implicated via orthology, IEA based on Gstp1 (Rno)
- gst-25: implicated via orthology, IEA based on Gstp1 (Rno)
- gst-41: implicated via orthology, IEA based on Gstp1 (Rno)
- hda-2: marker via orthology, IEA based on Hdac3 (Rno)
- hif-1: marker via orthology, IEA based on Hif1a (Rno)
- hmg-5: marker via orthology, IEA based on Tfam (Rno)
- hsp-1: implicated via orthology, IEA based on Hspa1a (Rno) | marker via orthology, IEA based on Hspa1b (Rno), Hspa8 (Rno)
- hsp-6: marker via orthology, IEA based on Hspa9 (Rno)
- hsp-90 (Heat shock protein 90): marker via orthology, IEA based on HSP90AA1 (Hsa)
- jnk-1: implicated via orthology, IEA based on Mapk8 (Rno)
- K03B8.6: implicated via orthology, IEA based on Mmp9 (Rno)
- K07F5.8 (Protein-tyrosine phosphatase): marker via orthology, IEA based on Ptpn5 (Rno)
- K08B4.7: marker via orthology, IEA based on CST3 (Hsa)
- K09E4.4: marker via orthology, IEA based on Naglu (Rno)
- kin-1 (cAMP-dependent protein kinase catalytic subunit): marker via orthology, IEA based on Prkaca (Rno), Prkacb (Rno)
- kin-32: implicated via orthology, IEA based on Ptk2b (Rno)
- lec-7: marker via orthology, IEA based on Lgals3 (Rno)
- lec-8: marker via orthology, IEA based on Lgals3 (Rno)
- let-756: implicated via orthology, IEA based on FGF1 (Hsa), Fgf1 (Rno)
- lgg-2 (Protein lgg;Protein lgg-2): marker via orthology, IEA based on Map1lc3a (Rno)
- lin-12: implicated via orthology, IEA based on Notch3 (Rno)
- lip-1: marker via orthology, IEA based on Dusp6 (Rno)
- lonp-1: implicated via orthology, IEA based on Lonp1 (Rno)
- mbd-2: marker via orthology, IEA based on Mbd2 (Rno)
- mcm-2: marker via orthology, IEA based on Mcm2 (Rno)
- mdh-2: implicated via orthology, IEA based on Mdh2 (Rno)
- mec-7: implicated via orthology, IEA based on TUB2 (Sce)
- mlt-7: marker via orthology, IEA based on Mpo (Rno)
- msi-1: marker via orthology, IEA based on Msi1 (Rno)
- ncx-1 (Calx-beta domain-containing protein): marker via orthology, IEA based on Slc8a1 (Rno), Slc8a2 (Rno), Slc8a3 (Rno) | implicated via orthology, IEA based on Slc8a1 (Rno)
- ncx-2: implicated via orthology, IEA based on Slc8a1 (Rno) | marker via orthology, IEA based on Slc8a1 (Rno), Slc8a2 (Rno), Slc8a3 (Rno)
- nex-3: implicated via orthology, IEA based on ANXA1 (Hsa)
- nhx-1: implicated via orthology, IEA based on Slc9a1 (Rno)
- nmr-1: marker via orthology, IEA based on Grin1 (Rno)
- nmr-2: marker via orthology, IEA based on Grin2a (Rno), Grin2b (Rno)
- npr-24: marker via orthology, IEA based on Oprm1 (Rno)
- nsy-1: marker via orthology, IEA based on Map3k5 (Rno)
- oaz-1: marker via orthology, IEA based on Oaz1 (Rno)
- pak-1: marker via orthology, IEA based on Pak1 (Rno)
- par-5: marker via orthology, IEA based on Ywhab (Rno)
- pbo-4: implicated via orthology, IEA based on Slc9a1 (Rno)
- pcn-1: marker via orthology, IEA based on Pcna (Rno)
- pgp-1: marker via orthology, IEA based on Abcb1b (Rno)
- pgp-12: marker via orthology, IEA based on Abcb1b (Rno)
- pgp-14: marker via orthology, IEA based on Abcb1b (Rno)
- pgp-2: marker via orthology, IEA based on Abcb1b (Rno)
- pgp-3: marker via orthology, IEA based on Abcb1b (Rno)
- pgp-4: marker via orthology, IEA based on Abcb1b (Rno)
- pgp-5: marker via orthology, IEA based on Abcb1b (Rno)
- pgp-6: marker via orthology, IEA based on Abcb1b (Rno)
- pgp-7: marker via orthology, IEA based on Abcb1b (Rno)
- pgp-8: marker via orthology, IEA based on Abcb1b (Rno)
- pgp-9: marker via orthology, IEA based on Abcb1b (Rno)
- pik-1: marker via orthology, IEA based on Irak1 (Rno), Irak4 (Rno)
- pkc-2: marker via orthology, IEA based on Prkca (Rno)
- ptl-1: implicated via orthology, IEA based on Mapt (Rno)
- pvf-1: marker via orthology, IEA based on Pdgfb (Rno)
- qui-1: marker via orthology, IEA based on Apaf1 (Rno)
- sax-3: implicated via orthology, IEA based on Robo1 (Rno)
- skpo-1: marker via orthology, IEA based on Mpo (Rno)
- skpo-2: marker via orthology, IEA based on Mpo (Rno)
- slt-1: marker via orthology, IEA based on Slit2 (Rno)
- smf-1: marker via orthology, IEA based on Slc11a2 (Rno)
- smf-3: marker via orthology, IEA based on Slc11a2 (Rno)
- snf-11: implicated via orthology, IEA based on Slc6a1 (Rno)
- sos-1: implicated via orthology, IEA based on Sos1 (Rno)
- src-1: implicated via orthology, IEA based on Src (Rno)
- src-2: implicated via orthology, IEA based on Src (Rno)
- srgp-1: implicated via orthology, IEA based on Srgap1 (Rno)
- srp-2 (Serpin domain-containing protein): implicated via orthology, IEA based on SERPINE1 (Hsa), Serpine1 (Rno)
- srp-8 (Serpin domain-containing protein): implicated via orthology, IEA based on SERPINE1 (Hsa)
- T15B7.1: implicated via orthology, IEA based on ANGPT1 (Hsa)
- tbb-1: implicated via orthology, IEA based on TUB2 (Sce)
- tbb-2: implicated via orthology, IEA based on TUB2 (Sce)
- tbb-4 (Tubulin beta-4 chain): implicated via orthology, IEA based on TUB2 (Sce)
- tbh-1: marker via orthology, IEA based on Dbh (Rno)
- tol-1: marker via orthology, IEA based on Tlr4 (Rno)
- tpa-1: implicated via orthology, IEA based on Prkcd (Rno)
- twk-21: marker via orthology, IEA based on Kcnk10 (Rno), Kcnk2 (Rno)
- twk-22: marker via orthology, IEA based on Kcnk10 (Rno), Kcnk2 (Rno)
- twk-26: marker via orthology, IEA based on Kcnk10 (Rno), Kcnk2 (Rno)
- twk-33: marker via orthology, IEA based on Kcnk10 (Rno), Kcnk2 (Rno)
- twk-34: marker via orthology, IEA based on Kcnk10 (Rno), Kcnk2 (Rno)
- twk-45 (Potassium channel domain-containing protein): marker via orthology, IEA based on Kcnk10 (Rno), Kcnk2 (Rno)
- vab-1: marker via orthology, IEA based on Epha4 (Rno)
- ver-1: implicated via orthology, IEA based on Kdr (Rno)
- ver-3: implicated via orthology, IEA based on Kdr (Rno)
- ver-4: implicated via orthology, IEA based on Kdr (Rno)
- W07B8.4: marker via orthology, IEA based on Ctsb (Rno)
- wah-1: marker via orthology, IEA based on Aifm1 (Rno)
- Y105C5A.24: marker via orthology, IEA based on Map3k7 (Rno)
- Y105E8A.14: marker via orthology, IEA based on Rnf146 (Rno)
- Y45G12C.3: implicated via orthology, IEA based on Gstp1 (Rno)
- Y48G9A.9: marker via orthology, IEA based on Ptpn5 (Rno)
- zag-1: marker via orthology, IEA based on Zeb2 (Rno)
- ZK484.7: marker via orthology, IEA based on Ptpn5 (Rno)
- ZK697.8: marker via orthology, IEA based on Ttr (Rno)
- zmp-2: implicated via orthology, IEA based on Mmp9 (Rno)
- zmp-3 (Matrix metalloproteinase-C): implicated via orthology, IEA based on Mmp9 (Rno)
- zmp-5: marker via orthology, IEA based on Mmp14 (Rno), Mmp2 (Rno), Mmp3 (Rno) | implicated via orthology, IEA based on Mmp13 (Rno)
- zmp-6: marker via orthology, IEA based on Mmp3 (Rno) | implicated via orthology, IEA based on Mmp13 (Rno)
- zoo-1: marker via orthology, IEA based on Tjp1 (Rno)

Further genes annotated to more specific terms (286):
acn-1, adr-2, aex-3, ahr-1, alh-1, alh-2, apb-1, arr-1, asd-1, atf-2, atp-2, C34C12.8, C35A11.4, cat-4, cbp-1, cbs-1, cbs-2, ceh-20, ceh-40, ceh-60, cka-1, cka-2, ckb-1, ckb-2, ckb-3,
ckb-4, crtc-1, csb-1, cyp-13A1, cyp-13A10, cyp-13A11, cyp-13A12, cyp-13A2, cyp-13A3, cyp-13A4, cyp-13A5, cyp-13A6, cyp-13A7, cyp-13A8, cyp-13B1, cyp-13B2, cyp-14A1, cyp-14A2, cyp-14A4, cyp-14A5, cyp-23A1, cyp-25A1, cyp-25A2, cyp-25A3, cyp-25A4,
cyp-33A1, cyp-33B1, cyp-33C1, cyp-33C11, cyp-33C12, cyp-33C2, cyp-33C3, cyp-33C4, cyp-33C5, cyp-33C6, cyp-33C7, cyp-33C8, cyp-33C9, cyp-33D1, cyp-33D3, cyp-33E1, cyp-33E2, cyp-34A1, cyp-34A10, cyp-34A2, cyp-34A5, cyp-34A6, cyp-34A7, cyp-34A8, cyp-34A9,
cyp-35A1, cyp-35A2, cyp-35A3, cyp-35A4, cyp-35A5, cyp-35B1, cyp-35B2, cyp-35B3, cyp-35C1, cyp-35D1, cyp-36A1, dach-1, daf-18, daf-9, dbn-1, dcr-1, djr-1.1, djr-1.2, dlc-1, drag-1, eat-3, eat-4, egl-15, egrh-3, epn-1,
ercc-1, F38B2.4, F53H4.6, F53H8.3, F55A11.1, F57B9.1, fdgt-1, fox-1, frm-5.1, frm-5.2, fzo-1, gck-2, gcp-2.1, gcp-2.2, glb-13, glb-7, gln-1, gln-2, gln-3, gln-5, gln-6, glrx-10, glt-1, glt-3, glt-5,
glt-6, glt-7, got-1.2, gpd-1, gpd-2, gpd-3, gpd-4, gpx-3, gpx-4, gpx-5, grd-1, grd-11, grd-2, gsk-3, gspd-1, gsr-1, hda-4, his-12, his-16, his-19, his-21, his-3, his-30, his-33, his-35,
his-43, his-47, his-51, his-53, his-57, his-61, his-65, his-68, his-7, hmg-1.2, hog-1, hrpa-1, hsf-1, hsp-110, hsp-12.1, hsp-12.2, hsp-12.3, hsp-25, hsp-3, hsp-4, htt-1, ifa-1, ifa-3, ifc-1, irk-3,
itr-1, jun-1, K07C5.3, kcnl-1, kcnl-3, kcnl-4, let-363, lin-1, lmn-1, lsd-1, mca-1, mca-2, mca-3, mec-6, mes-6, metr-1, mff-2, mkk-4, mlt-11, mop-25.1, mop-25.2, mpk-1, mthf-1, mua-6, myrf-1,
myrf-2, nab-1, ncam-1, ndua-13, nhr-114, nhr-208, nkcc-1, nrx-1, paf-1, paf-2, parg-1, parg-2, parp-1, pat-2, pat-3, pcp-1, pcp-5, pde-4, pdfr-1, phac-1, poml-1, poml-2, poml-3, poml-4, pptr-1,
R09B5.11, rack-1, rnt-1, rpl-28, rps-6, sek-6, ser-1, sex-1, sgk-1, sin-3, sir-2.1, sir-2.4, skn-1, sknr-1, sli-1, sma-6, sod-1, sod-2, sod-3, sod-5, sox-2, spr-5, sqd-1, srp-6, srp-7,
sta-1, T04F3.4, T09B4.8, tag-290, tiar-1, tiar-2, tomm-40, trt-1, twk-46, tyms-1, tyra-3, ula-1, unc-11, unc-25, unc-36, unc-43, unc-44, unc-62, unc-73, upp-1, vab-3, vglu-2, vglu-3, vhp-1, W01C8.5,
wnk-1, wrt-1, wrt-4, wrt-6, wrt-7, wrt-8, Y37A1A.3, Y55F3BR.2, Y73B6BL.14, zig-10, ZK1128.7

Identifier: DOID:2316
Synonyms: brain ischemias; Cerebral Hypoperfusion; cerebral ischemia; Cerebral Ischemias; Ischaemic encephalopathy; ischemic encephalopathies
Parent terms: is a ischemia; is a cerebrovascular disease
Child terms with annotated genes: transient cerebral ischemia (171); brain infarction (227); Brain Hypoxia-Ischemia (1)
